GO term: single base insertion or deletion binding
Species: Macaca mulatta
Database: Gene Ontology annotations
Description: Binding to a double-stranded DNA region containing a single base insertion or deletion.
Identifier: GO:0032138
Parent terms: is a DNA insertion or deletion binding
Child terms with annotated genes: single guanine insertion binding (3); single thymine insertion binding (2)
Aspect: molecular function
Evidence codes: IEA electronic annotation

Genes annotated directly (1):
- PMS2 (PMS1 homolog 2, mismatch repair system component): enables, IEA

Further genes annotated to more specific terms (3):
MSH2, MSH6, MSH3
